GON7 (Homo sapiens): relations recorded in curated interaction databases

GON7 interacts with ALAD (BioGRID) [PMID 22863883]; ARPC1A (BioGRID) [PMID 22863883]; ARPC1B (BioGRID) [PMID 22863883]; CBS (BioGRID) [PMID 22863883]; DBNL (BioGRID) [PMID 22863883]; GPN1 (BioGRID) [PMID 22863883]; HSF1 (BioGRID) [PMID 22863883]; HSPBP1 (BioGRID) [PMID 22863883]; LAGE3 (IntAct/BioGRID) [PMID 22912744, 31481669, 32296183, 33961781]; MYC (BioGRID) [PMID 35013218]; MYCN (BioGRID) [PMID 35013218]; OGT (BioGRID) [PMID 22863883]; OSGEP (IntAct/BioGRID) [PMID 22912744, 26186194, 28514442, 31481669, 33961781]; P3H1 (BioGRID) [PMID 22863883]; PPME1 (BioGRID) [PMID 22863883]; TP53RK (IntAct/BioGRID) [PMID 22912744, 23455922, 26186194, 28514442, 31481669, 32707033 and 1 more]; TPRKB (IntAct/BioGRID) [PMID 22863883, 31481669].
GON7 is affected by divalent metal cation (IntAct) [PMID 14681455, 27903914, 31481669, 33547416, 34614169].
GON7 is in a complex with LAGE3 (IntAct) [PMID 14681455, 27903914, 31481669, 33547416, 34614169]; OSGEP (IntAct) [PMID 14681455, 27903914, 31481669, 33547416, 34614169]; TP53RK (IntAct) [PMID 14681455, 27903914, 31481669, 33547416, 34614169]; TPRKB (IntAct) [PMID 14681455, 27903914, 31481669, 33547416, 34614169].